Organism: Homo sapiens
Source: ChEA3 tissue library, innate immunity
Content: genes co-expressed with the factor in samples of this tissue

Co-expressed genes (300):
BNIP3P5, RP11-609L3.2, BX072566.1, RP11-87N24.1, KRTAP13-6P, AC087392.1, RP11-388E23.3, AC019185.3, DDI1, DUX4L33, RP11-347C12.8, IQCF5, REXO1L2P, ATP5MC1P5, RPL31P9, RPS3AP32, RPL23AP30, COX6CP6, OR2Y1, CTC-224D3.1, SNRPEP3, RP11-1348G14.7, RPL30P15, CTB-167G5.3, CENPUP2,
IL5, RP11-109N23.5, RPL7AP60, ABCC8, RBPMSLP, RP11-213G2.5, CKMT2, PHKA1P1, PSG4, RP11-132A1.6, RPS3AP54, IFIT6P, RP11-481E4.1, AC009517.2, RP11-767L7.1, RP11-46I8.1, ERICH6B, RPL10AP1, ABC14-864958H18.2, SLC25A5P7, RP11-700F16.2, VDAC2P3, KYAT1, HINT1P1, FBXW9,
COL6A4P1, RP11-178C3.6, RP11-553E24.1, MTND2P23, AC004985.12, RPL21P66, AC073476.1, RPL5P4, LHCGR, CLEC20A, RPL23AP18, RPL7P34, PARS2, CPN1, POLR3DP1, CCNB3, RP11-10G12.2, UBE2D3P1, ZNF781, RP1-130H16.18, RP11-412B14.2, RPLP1P11, H1-7, RP11-555H23.1, BTF3P9,
FAM197Y7, GNMT, ZNF2, PTGDR2, LINC03124, MYL6P3, RP11-62J1.3, CHTF8P1, AC007016.3, RPS24P13, HNRNPA1P51, GABRB1, RP1-7G5.5, RPL7P42, ZNF212, RPL7P60, RPL23AP55, ETV2, RP11-810O3.2, RP11-77G22.2, YES1P1, ASB14, GABRR1, SPDYE8, RP5-875O13.6,
RPS7P12, EEF1GP8, NPM1P4, KRT8P24, RPL35P9, PSG6, ZKSCAN4, ALLC, CTD-2651B20.4, RP13-39P12.2, RP11-63K6.1, CATSPERH, GPR21, AC004158.1, RNF113B, RP11-430L17.1, ZBTB39, GPR146, RP11-191A15.1, CSGALNACT1, AC005517.3, RP11-568J23.1, DIS3L2, PAICSP1, MESP2,
RSPO1, TPM3P4, SLC23A1, DGKA, TAT, HSPA8P15, MTCO1P18, RP11-690G19.4, DUTP6, RP11-228M15.1, ADCK1, HNRNPA1P44, RTN4RL1, RPL23AP46, ZNF764, SERINC4, AP001052.1, ULK4P1, HRC, FBXO42, AP5S1, SLC5A9, AKR1B10, HSPD1P6, GSTA9P,
RP11-472I20.5, AC027612.3, RP11-378G13.2, AC005534.6, DUX4L31, SUPT7L, MPPE1, ZNF366, HNRNPA1P9, OR6K1P, RP1-308E4.1, SKIC2, GFOD2, RP11-112N19.2, NRDE2, TMEM14EP, TBX1, TCAF1P1, ARPC3P5, PRPF4, RPL27AP, RP11-327P2.7, RPL23AP1, RP11-597G23.1, TEDDM1,
ZNF140, SMURF2P1, RP1-96H9.5, EIF4A1P11, RPL23AP25, COG1, RP11-531F16.3, POLR2J2, RPS3AP33, INCA1, SNX20, IGHVII-44-3, PARP3, RD3, RPL23AP49, KRABD2, ABRAXAS2, TXNRD2, PPP1R3G, NDST4, SUSD3, BOLL, TPM3P6, SULT1A2, HMGB1P10,
CTD-2651B20.5, GOT2P2, NME6, TAPBPL, AKR1E2, RP11-57C19.2, RP11-475E11.9, ZNF174, ADGRF5P1, PDRG1, CFL1P4, PABPC1P1, CRIP3, CAMK2G, NUTM2B, RPS6P25, DUX4L45, FTOP1, RPS10P28, HMBOX1, RPL13AP25, AC090945.1, CH17-64J14.4, DGAT2, ARSA,
ZNF85, ICAM5, ACTG1P24, CTA-276O3.4, ANKRD13C-DT, ADAM3A, PSKH1, LSMEM1, BIN2P1, IRGM, COP1, UQCC4, YWHAQP6, RIOK2, RP11-219G10.1, TAF1A, PHB1P11, ABCA7, AC000095.12, SIMC1, RPL29P25, RMND5B, RP11-823P9.3, RP11-809N8.5, WTAPP1,
ASCC2, ZSWIM3, CTC-287O8.1, DMBX1, MTCO1P22, TPK1, RPL23AP97, RPL7P8, GRAMD2B, CELA2A, TYW2, RPL21P18, ARFGAP2, RP4-673D20.3, FAM180A, ZNF649, TCERG1L, MRM1, NUTM2D, KLF17, SNRPGP18, ARL4D, INTS5, EBLN2, NFRKB,
ZDHHC6, ZC3HC1, ATP5MC2P4, SCGB3A1, ATPAF2, RPL35AP32, GIPR, RP11-466F5.6, TIMM29, ASLP1, TMEM239, CYP2F1, TRAF2, NEIL1, WDR25, GRAMD2A, EMCN, RP11-104G3.7, CCDC127, RP11-295P9.2, PYCR3, AC005077.14, CTA-242H14.1, LINC00680, C8orf44-SGK3

Transcription factor: TBX19 (T-box transcription factor 19)
